3-deoxy-7-phosphoheptulonate synthase activity
Candida tropicalis MYA-3404, Gene Ontology annotations

Catalysis of the reaction: D-erythrose 4-phosphate + H2O + phosphoenolpyruvate = 7-phospho-2-dehydro-3-deoxy-D-arabino-heptonate + phosphate.

Identifier: GO:0003849
Synonyms: 2-dehydro-3-deoxyphosphoheptonate aldolase activity
Parent terms: is a transferase activity, transferring alkyl or aryl (other than methyl) groups
Aspect: molecular function
Evidence codes: IEA electronic annotation

Genes annotated directly (2):
- ARO3 (3-deoxy-7-phosphoheptulonate synthase): enables, IEA
- ARO4 (3-deoxy-7-phosphoheptulonate synthase): enables, IEA
